microRNA set: SLC5A3
Species: Homo sapiens
Database: miEAA, miRTarBase mature

microRNAs (68):
hsa-miR-106a-5p, hsa-miR-106b-5p, hsa-miR-1252-5p, hsa-miR-128-3p, hsa-miR-1297, hsa-miR-130b-3p, hsa-miR-17-5p, hsa-miR-183-5p, hsa-miR-20a-5p, hsa-miR-20b-5p, hsa-miR-21-5p, hsa-miR-26a-5p, hsa-miR-26b-5p, hsa-miR-3148, hsa-miR-335-5p, hsa-miR-3609, hsa-miR-3611, hsa-miR-3908, hsa-miR-3942-5p, hsa-miR-4311, hsa-miR-4465, hsa-miR-4496, hsa-miR-4703-5p, hsa-miR-4766-3p, hsa-miR-4796-3p,
hsa-miR-519a-3p, hsa-miR-519b-3p, hsa-miR-519c-3p, hsa-miR-519d-3p, hsa-miR-526b-3p, hsa-miR-548a-5p, hsa-miR-548ab, hsa-miR-548ad-5p, hsa-miR-548ae-5p, hsa-miR-548ag, hsa-miR-548ah-5p, hsa-miR-548ai, hsa-miR-548ak, hsa-miR-548am-5p, hsa-miR-548ap-5p, hsa-miR-548aq-5p, hsa-miR-548ar-5p, hsa-miR-548as-5p, hsa-miR-548au-5p, hsa-miR-548ay-5p, hsa-miR-548b-5p, hsa-miR-548ba, hsa-miR-548bb-5p, hsa-miR-548c-5p, hsa-miR-548d-5p,
hsa-miR-548h-5p, hsa-miR-548i, hsa-miR-548j-5p, hsa-miR-548m, hsa-miR-548n, hsa-miR-548o-5p, hsa-miR-548w, hsa-miR-548y, hsa-miR-559, hsa-miR-5697, hsa-miR-570-5p, hsa-miR-6715a-3p, hsa-miR-6715b-3p, hsa-miR-6739-5p, hsa-miR-7-5p, hsa-miR-8066, hsa-miR-877-3p, hsa-miR-93-5p
